Arnt
Homo sapiens, Harmonizome dataset MotifMap Predicted Transcription Factor Targets

aryl hydrocarbon receptor nuclear translocator. This gene encodes a protein containing a basic helix-loop-helix domain and two characteristic PAS domains along with a PAC domain. The encoded protein binds to ligand-bound aryl hydrocarbon receptor and aids in the movement of this complex to the nucleus, where it promotes the expression of genes involved in xenobiotic metabolism. This protein is also a co-factor for transcriptional regulation by hypoxia-inducible factor 1. Chromosomal translocation of this locus with the ETV6 (ets variant 6) gene on chromosome 12 have been described in leukemias. Alternative splicing results in multiple transcript variants. [provided by RefSeq, Oct 2013] (NCBI Entrez Gene Database, 405)

Set type: transcription factor
Association: target gene-transcription factor associations predicted using known transcription factor binding site motifs
Measurement: association by computational motif search

Genes (164):
HOXC11 FUBP3 NAA40 TACC2 PKN2 RTN4 RBBP4 CCDC126 CLCN4 ATG9A FNDC3A DNAI2 SLC49A4 GNB2 RAB5A RAD9A HOXD10 HMGA2 SLC61A1 FLVCR2 MIR148A RNF220 PSENEN FHIP2B ICAM5
CREBRF MTM1 B3GNT9 HYAL3 ATP13A3-DT KAT5 RAB21 MAPRE2 RETREG2 LAMP1 TAF6L CRB3 ANKHD1 LOC283692 PIAS4 SLC35F6 PRR15 EIF3K KCNE4 QTRT1 PHF20L1 NPM1 MCOLN1 SLC36A1 ATP6V1G1
PHF3 NEURL4 DAB1 MGME1 RBBP6 NOP58 SAE1 LIN52 UBN1 SPNS1 MED28 LARP1 AKAP1 DNAJC16 DDX11 ZBTB7B BLOC1S1 USP9X GALT ZNF507 STX4 RIMOC1 PLBD2 ZNF512 NFKBIE
TDG HCFC2 CPEB4 PURA MRPL40 TNRC6B SPRED1 MAPK11 WASHC2C ZC3H11A MIEN1 PDP1 TNKS2 RNASEK-C17orf49 GET3 XPNPEP3 TMC8 MGA DBP ZIC3 WASHC2A VPS11 GAPDH EME1 SPRED3
DLX2 FOXD3 PDCD6IP BLOC1S1-RDH5 ATF4 PET117 SC5D ZIC1 WDR6 AGTRAP RUFY1 PHF23 UBE4B EGLN2 SREK1 SNX2 TMEM222 CDK7 PRRC2C ANKRD12 HOTAIRM1 ANKHD1-EIF4EBP3 NHSL3 CCNG2 ZNF653
MIR196A1 ZBTB40 SLMAP BPTF UBE2B BAX RPS28 CLTC SLC35A5 TCEAL1 TCEAL3 CHAF1A MIR564 SIRT1 ZNF292 WWP2 CYP20A1 LZTS2 AMDHD2 EMC2 HAPSTR1 SLC35E3 TMEM132E ARFGEF2 AATF
LAMTOR4 MAGI2-AS3 COPZ1 ST6GALNAC3 MCM2 ARMCX4 HIF1A KDM6A NTMT1 CRISPLD1 PDK2 MYL12A DDX12P TBCEL
